FIZ1 (FLT3 interacting zinc finger 1)
Homo sapiens, ChEA3 tissue library, urinary

Content: genes co-expressed with the factor in samples of this tissue

Co-expressed genes (300):
PTMS, RAB11B, ZNF579, CRTC1, ERF, RFX1, MLLT1, MAP2K7, INTS15, SSBP4, SIX5, FBRSL1, SPSB3, USF2, ZNF865, ATN1, MED25, PCED1A, BTBD2, SPPL2B, RING1, ANO8, PTOV1, REXO1, TMEM259,
FOXP4, ARHGAP39, ZNF580, UBALD1, TAF6L, BICRA, PIAS4, RFNG, CIC, SAMD1, SRF, JUND, DCAF15, ARHGAP33, SLC22A17, LRCH4, TBKBP1, ULK1, PCGF2, CLASRP, ZNF358, HEXD, CTXN1, RAB40C, MEX3D,
PAX2, INAFM1, PRR36, ZNF787, TESK1, EBF4, YJU2B, MIDN, XAB2, SH2B1, GIGYF1, RARA, ZNF467, INPPL1, TCF3, ABHD17A, BRAT1, ADGRL1, RHPN1, IRF2BP1, CSNK1G2, B4GALNT4, H1-10, ZFPM1, PCIF1,
SOX12, MIB2, TCEA2, RHOT2, PABPN1, HOXD9, PPP1R12C, PHF1, HMG20B, MED16, SCX, SART1, DMPK, DTX3, TMEM240, ATG4B, ZBTB17, SSBP3, AC009336.19, BRSK1, PNKP, ZNF362, NECTIN2, DYRK1B, TAF1C,
PAK4, FAM171A2, C20orf96, USP20, NAB2, SEMA6C, RCE1, HOXC4, PLPPR3, FZR1, MEF2B, RXRB, NR2F6, BAHCC1, DOT1L, UCKL1, TYK2, ZSCAN1, MBD6, ZNF784, HOXC10, ZNF444, HOXC6, FBN3, PACS2,
WIZ, C2CD4C, SNRNP70, SIN3B, MEPCE, HOXB5, GLI4, AGER, ZNF517, MVB12A, SDR39U1, CPSF1, PIP5K1C, CDK10, RNF44, FGD1, DUSP8, SAMD11, PRKCSH, HOXD4, ISYNA1, UNK, HOXD11, LRRC4B, ZDHHC8,
STRN4, SHC2, SELENOO, PIANP, REC8, ZNF316, PALM, GDI1, PCBP4, UNCX, LPAR2, CBARP, GTPBP6, TRIR, DMWD, AKAP8L, ABCA2, MATCAP1, TMEM94, CDK11B, IZUMO4, TSC22D4, CAMSAP3, GNA11, AKAP17A,
LMF2, FAM89B, DXO, HOXC5, NLGN2, GSK3A, ATG4D, CDK9, CBX4, ZSCAN18, NR2F1, EHMT2, SCAF1, SF1, ZNF428, CNTFR, PIGQ, SCNN1D, GTF2IRD1, CBX8, TSC2, TBC1D17, CASKIN2, WASHC1, ATXN7L2,
SYNGAP1, CXXC1, ZSWIM4, TSPOAP1, PRR12, FGF17, COL9A2, RTL5, CDH24, PCDHGC3, DVL3, ATAT1, MOSPD3, TEAD2, LEMD2, ZNF837, MAMSTR, CAPN10, GPR173, ADAMTS13, PTPN23, RALY, GET4, QTRT1, ZFTRAF1,
MAF1, KB-1269D1.8, FITM1, ARAF, ANKRD11, NCKAP5L, OTUD5, ZCCHC3, PLEKHG2, ST6GALNAC4P1, CCDC154, ZBTB7A, OBSL1, DRD4, ZNF219, CC2D1A, CYTH2, CCDC61, PRKAR1B, MDK, HOXA5, NPEPL1, DEDD2, ENKD1, DENND6B,
SRRT, PCSK4, AL513523.1, AL513523.2, ASPSCR1, GNL1, SMARCD3, FZD2, MAPK8IP1, CEP131, FO538757.1, MEX3A, TNRC18, APBB3, EVA1B, GPR137, GPSM1, CTBP1, SMO, CCDC102A, MAGED4B, WDR6, HOXD10, IRF3, STARD3,
CTC-281F24.5, MLF2, LTBP3, KAT5, TTYH3, TJAP1, ZNF76, ZBTB22, ZNF513, SHISA8, CENPT, WASH7P, MTA1, COL26A1, MAP1S, EVL, AHDC1, ATP13A1, STK11, SIX2, SF3A2, RTL8C, GAL3ST3, PICK1, ABHD8
